Organism: Homo sapiens
Source: Enrichr library Rummagene signatures
Set type: gene sets mined from supplementary tables of open-access papers
Resource: https://rummagene.com/

Labelled down (255):
VCL, SPOCD1, MVP, COLEC12, LDB2, TAGLN, NR4A2, NETO2, BDNF, AHNAK, CNN2, SOX11, THBS1, CITED2, PSMB8, CD248, DUSP6, SLC1A3, ATP6V1B2, ADD3, RGS4, DUSP1, TCF12, TNFRSF14, CTNNAL1,
PYHIN1, ZFP36, RGL1, CBR3, LRRC20, PITX1, FOS, EGR1, CASP5, FNBP1, FOXQ1, IFI44, RFTN1, INSIG1, TMSB15A, COPRS, NHS, HSPA8, SFRP4, DOCK11, ITGB5, TMSB4X, CRIM1, QPCT, NEXN,
ADAMTSL1, TPM4, TNFRSF19, HEPH, STAMBPL1, B2M, SGK1, VEGFC, EVA1A, ANKRD29, RDH5, AK5, ACTG1, CCDC9B, NRP1, ZFP36L1, AKR1B1, AKAP12, BDKRB1, VCAM1, SELENOP, MOCS1, TKT, ESYT1, KRT19,
LMNA, GPNMB, TRIOBP, TNC, CTXN1, FLOT2, SRGN, COL14A1, CNKSR3, CLMP, CCND1, MDK, MAP1B, KRTAP1-3, RND3, TENM4, ISG15, ACTB, SYTL2, CFI, TOX2, CYP1B1, PYCARD, PPP1R15A, ALDH1A3,
MEGF6, EFEMP1, UGCG, ECI2, CPEB1, IL17D, EFNB2, ATP9A, PFN1, FBLN1, ITPRIP, GAS6, FAR2, TMEM119, EBF3, MCL1, CDH2, LRRN3, CUL4B, PLAT, CLDN11, ALDH7A1, IFIT1B, GPR162, UBASH3B,
DAB2, SLC2A6, RRAGC, PLEKHG4, IFFO1, MFAP5, MYL9, BNC2, IGFBP6, PRUNE2, RAB7B, ANGPT1, KRTAP1-5, PLEKHF1, ACTA2, SLIT2, IGFBP4, SVIL, IL6, CACNB3, WNT5A, CHI3L1, CTSK, GBP3, MARCKS,
PLAAT3, SLC2A3, NDP, SCARA3, LIPA, MAT2A, DRAM1, SLC2A14, SYNC, NFIB, TAP1, FHL2, NR2F2, CXCL12, SEMA5A, MACIR, KIAA1217, CTSV, PHLDA1, SYT11, SDCBP, FHOD3, HSPH1, KRTAP1-1, ITGBL1,
GBP1, MYH10, MAPKAPK3, ATP6V0E2, PPP2R2B, STMN3, GEM, FLNC, KRTAP1-4, CAVIN1, DOP1B, LYPD1, RBPJ, ACSS2, ZYX, VAMP5, LPXN, LAMB1, SHISAL1, ECM1, CNTNAP1, GPX4, MNDA, MYLK, MME,
UCHL1, FOSB, PDE7B, ANTXR2, ANKRD13A, SNTB1, GYPC, PSME1, CASP4, JUN, LAMA3, FST, TUBA1A, MXRA8, LARP6, COMMD7, CFH, MT2A, GBP2, LGALS1, PLCB1, PRDM1, CTSL, TAGLN2, BGLAP,
ERRFI1, DUSP5, KCNJ2, TEAD2, ASAP1, CPA4, KCNK2, MT1X, CALD1, ATF3, GPX1, GNG11, FBLN5, ADAMTS1, NTNG1, NFKBIZ, EXT1, TMEM200A, FTH1, SMS, STK17B, NABP1, IFIT1, SMAGP, CMKLR2,
HSD17B11, LAMA4, MYOF, POLR2L, FEZ1

Gene set: PMC7566571-supp 075176.120 Supplemental Tables.xlsx-Supplemental Table S9-Down In MSC Chond
Study: PMC7566571
